Organism: Saccharomyces cerevisiae S288C
Source: Gene Ontology annotations
Aspect: biological process
Evidence codes: IMP mutant phenotype

Genes annotated directly (1):
- FEN2 (Fen2p): involved in, IMP PMID:10373490

GO term: pantothenate transmembrane transport
The process in which pantothenate is transported across a membrane. Pantothenate is the anion of pantothenic acid, the amide of beta-alanine and pantoic acid; it is a B complex vitamin that is a constituent of coenzyme A and is distributed ubiquitously in foods.
Identifier: GO:0015887
Synonyms: pantothenate membrane transport; pantothenate transport; vitamin B5 transport
Parent terms: is a monocarboxylic acid transport; is a vitamin transmembrane transport; is a modified amino acid transport; is a carboxylic acid transmembrane transport
Child terms with annotated genes: pantothenate import across plasma membrane (1)
